Organism: Rattus norvegicus
Source: Gene Ontology annotations
Aspect: biological process
Evidence codes: IBA biological aspect of ancestor; IDA direct assay; IEA electronic annotation; ISO sequence orthology

Genes annotated directly (8):
- Adsl (adenylosuccinate lyase): involved in, IDA PMID:3759987; IEA; ISO
- Adss1 (adenylosuccinate synthase 1): involved in, IEA; ISO
- Adss2 (adenylosuccinate synthase 2): acts upstream of or within, ISO | involved in, IEA; ISO
- Nudt2 (nudix hydrolase 2): involved in, IBA
- Prps1 (phosphoribosyl pyrophosphate synthetase 1): involved in, IDA PMID:2546925; IEA
- Prps1l1 (phosphoribosyl pyrophosphate synthetase 1-like 1): involved in, IEA
- Prps1l3 (phosphoribosyl pyrophosphate synthetase 1-like 3): involved in, IEA
- Prps2 (phosphoribosyl pyrophosphate synthetase 2): involved in, IDA PMID:2546925; IEA

Further genes annotated to more specific terms (9):
- Ada (adenosine deaminase)
- Adk (adenosine kinase)
- Aprt (adenine phosphoribosyl transferase)
- Atic (5-aminoimidazole-4-carboxamide ribonucleotide formyltransferase/IMP cyclohydrolase)
- Gart (phosphoribosylglycinamide formyltransferase, phosphoribosylglycinamide synthetase, phosphoribosylaminoimidazole synthetase)
- Hprt1 (hypoxanthine phosphoribosyltransferase 1)
- Paics (phosphoribosylaminoimidazole carboxylase and phosphoribosylaminoimidazolesuccinocarboxamide synthase)
- Pfas (phosphoribosylformylglycinamidine synthase)
- Ppat (phosphoribosyl pyrophosphate amidotransferase)

GO term: AMP biosynthetic process
The chemical reactions and pathways resulting in the formation of AMP, adenosine monophosphate.
Identifier: GO:0006167
Synonyms: AMP anabolism; AMP biosynthesis; AMP formation; AMP synthesis
Parent terms: is a purine ribonucleotide biosynthetic process; is a purine ribonucleoside monophosphate biosynthetic process; is a AMP metabolic process
Child terms with annotated genes: 'de novo' AMP biosynthetic process (8); AMP salvage (7)
